Organism: Xenopus laevis
Source: Gene Ontology annotations
Aspect: biological process
Evidence codes: IEA electronic annotation; ISS sequence or structural similarity

Genes annotated directly (1):
- snx33.S (sorting nexin 33 S homeolog): acts upstream of or within, IEA; ISS

Genes annotated directly: acts upstream of or within, ISS (6):
- chmp4b.L (charged multivesicular body protein 4B L homeolog)
- arl3.S (ARF like GTPase 3 S homeolog)
- pdcd6ip.L (programmed cell death 6 interacting protein L homeolog)
- spast.S (spastin S homeolog)
- incenp.L (inner centromere protein L homeolog)
- plk1.S (polo like kinase 1 S homeolog)

Genes annotated directly: acts upstream of or within, IEA (9):
cit.L, lzts2.L, lzts2.S, map9.L, nusap1.L, nusap1.S, snx9.L, snx9.S, zfyve26.L

Further genes annotated to more specific terms (7):
- mtmr3.L (myotubularin related protein 3 homeolog L)
- mtmr3.S (myotubularin related protein 3 homeolog S)
- mtmr4.L (myotubularin related protein 4 L homeolog)
- aurkb.L (aurora kinase B L homeolog)
- mtmr4.S (myotubularin related protein 4 S homeolog)
- chmp4c.L (charged multivesicular body protein 4C L homeolog)
- aurkb.S (aurora kinase B S homeolog)

GO term: mitotic cytokinesis
A cell cycle process that results in the division of the cytoplasm of a cell after mitosis, resulting in the separation of the original cell into two daughter cells.
Identifier: GO:0000281
Synonyms: cytokinesis after mitosis
Parent terms: is a cytoskeleton-dependent cytokinesis; is a mitotic cell cycle process
Child terms with annotated genes: mitotic cytokinetic process (8)
